Nfatc1 (nuclear factor of activated T cells, cytoplasmic, calcineurin dependent 1)
Mus musculus, TFLink, small-scale evidence

Targets (14):
- Foxp3 (forkhead box P3): inferred by curator [TRRUST]; PMID 18842300, 18157133, 29087512
- Cx3cr1 (C-X3-C motif chemokine receptor 1): inferred by curator [TRRUST]; PMID 15347678, 29087512
- Csf2 (colony stimulating factor 2 (granulocyte-macrophage)): inferred by curator [TRRUST]; PMID 29087512, 17283044
- Aqp2 (aquaporin 2): inferred by curator [TRRUST]; PMID 29087512, 17166937
- Oscar (osteoclast associated receptor): inferred by curator [TRRUST]; PMID 29087512, 16109714
- Itgb3 (integrin beta 3): inferred by curator [TRRUST]; PMID 18288635, 29087512
- Il2ra (interleukin 2 receptor, alpha chain): inferred by curator [TRRUST]; PMID 29087512, 9763616
- Il12b (interleukin 12b): inferred by curator [TRRUST]; PMID 29087512, 19893639
- Il2 (interleukin 2): inferred by curator [TRRUST]; PMID 10656874, 29087512
- Pag1 (phosphoprotein associated with glycosphingolipid microdomains 1): inferred by curator [TRRUST]; PMID 29087512, 19874196
- Dcstamp (dendrocyte expressed seven transmembrane protein): inferred by curator [TRRUST]; PMID 17402846, 29087512
- Bmp7 (bone morphogenetic protein 7): inferred by curator [TRRUST]; PMID 20375015, 29087512
- Il4 (interleukin 4): inferred by curator [TRRUST]; PMID 21454593, 29087512
- B3gat1 (beta-1,3-glucuronyltransferase 1): inferred by curator [TRRUST]; PMID 19147493, 29087512
